# regulation of cell communication by electrical coupling

Organism: Gallus gallus
Source: Gene Ontology annotations
Aspect: biological process
Evidence codes: IEA electronic annotation

Any process that modulates the frequency, rate or extent of cell communication via electrical coupling. Cell communication via electrical coupling is the process that mediates signaling interactions between one cell and another cell by transfer of current between their adjacent cytoplasms via intercellular protein channels.

Genes annotated directly (1):
- CASQ2 (calsequestrin 2): involved in, IEA

Further genes annotated to more specific terms (3):
- CALM1 (calmodulin 1)
- CAV1 (caveolin 1)
- PDE4D (phosphodiesterase 4D)

Identifier: GO:0010649
Parent terms: is a regulation of cell communication
Regulates: regulates cell communication by electrical coupling
Child terms with annotated genes: regulation of cell communication by electrical coupling involved in cardiac conduction (3)
